juvenile absence epilepsy 1
Homo sapiens, Rat Genome Database disease ontology annotations

A juvenile absence epilepsy that has material basis in heterozygous mutation in EFHC1 on 6p12.2.

Identifier: DOID:0111324
Synonyms: EJA1; JAE1
Parent terms: is a juvenile absence epilepsy
Evidence codes: IAGP association of genotype and phenotype

Genes annotated directly (1):
- EFHC1 (EF-hand domain containing 1): IAGP from ClinVar; IAGP from ClinVar PMID:15258581; IAGP from ClinVar PMID:18414213; 2 more | susceptibility, IAGP from OMIM
